GO term: positive regulation of macropinocytosis
Species: Mus musculus
Database: Gene Ontology annotations
Description: Any process that activates or increases the frequency, rate or extent of macropinocytosis.
Identifier: GO:1905303
Synonyms: up regulation of macropinocytosis; up-regulation of macropinocytosis; upregulation of macropinocytosis
Parent terms: is a positive regulation of pinocytosis; is a regulation of macropinocytosis
Regulates: positively regulates macropinocytosis
Aspect: biological process
Evidence codes: IEA electronic annotation; IMP mutant phenotype

Genes annotated directly (2):
- Appl1 (adaptor protein, phosphotyrosine interaction, PH domain and leucine zipper containing 1): involved in, IMP PMID:27219021; IEA
- Appl2 (adaptor protein, phosphotyrosine interaction, PH domain and leucine zipper containing 2): involved in, IMP PMID:27219021; IEA
